Amolops mantzorum: curated Gene Ontology annotations
Source: UniProt-GOA
Evidence codes: EXP inferred from experiment

extracellular region (cellular component, GO:0005576)
- E1B242 (Esculentin-2MT2): located in, EXP PMID:24601776
- E1B240 (Brevinin-1MT1): located in, EXP PMID:24601776
- E1AXF5 (Brevinin-2MT1): located in, EXP PMID:24601776
- E1AXF9 (Amolopin-p-MT1): located in, EXP PMID:24601776
- E1B243 (Esculentin-2MT3): located in, EXP PMID:24601776
- E1B245 (Jingdongin-1-MT1): located in, EXP PMID:24601776
- E1B241 (Brevinin-1MT2): located in, EXP PMID:24601776
- E1AXF6 (Esculentin-2MT1): located in, EXP PMID:24601776
- E1B248 (Temporin-MT3): located in, EXP PMID:24601776
- E1B247 (Temporin-MT5): located in, EXP PMID:24601776
